Organism: Homo sapiens
Source: Enrichr library Pfam Domains 2019
Set type: genes whose proteins contain a domain or belong to a family
Resource: https://pfam.xfam.org/

Genes (15):
MOSPD2 SEC14L1 SEC14L5 SEC14L2 CLVS1 SEC14L6 KALRN TTPA PTPN9 CLVS2 SEC14L4 RLBP1 TTPAL SEC14L3 TRIO

Set: CRAL TRIO
